Organism: Homo sapiens
Source: ChEA3 tissue library, skin
Content: genes co-expressed with the factor in samples of this tissue

Co-expressed genes (300):
PKP4P1, CTD-3105H18.4, AC108868.3, RP13-254B10.1, ATP1B1P1, CEACAMP3, RP11-420K14.6, CTD-3105H18.14, BRI3BPP1, RP11-374M1.7, DEFA7P, RP11-38O23.3, TAS2R39, RP11-195C7.3, RP11-553K23.2, RP11-58C22.1, CYCSP12, RP11-453E17.4, RPS15AP32, ZNF322P1, RIN2, RP11-616K22.1, RP5-1042K10.12, ABC8-43014700C16.1, RPSAP43,
RP11-700P18.2, NDUFB4P8, RP1-196A12.1, RP11-629O1.4, OFD1P15Y, CNNM1, MYL3, MTCO1P51, DDX41, IL17C, CYP51A1P2, RP11-290D2.5, ZNF547, CTC-412M14.5, SLC66A1LP, AC074338.4, TAF9P1, TAF9P2, FAM204BP, NIFKP9, RP11-336N8.2, MOCS2, TEX21P, ERI3, RP11-525G12.1,
RP11-302I18.1, DECR2, HLA-T, RP11-297K7.1, AC027612.6, ZNF177, RTL8A, CARD19, SPAG7, RP11-89B16.2, PGGT1BP1, RBM22P12, GTF2IP23, BACC1, RP5-1107A17.2, TIMM17B, CDK15, HIGD1AP10, BSCL2, RP11-467N20.6, RP11-983G14.3, AGGF1P1, NDUFA11, FAM238A, HMGB1P24,
CDC42P3, ZNF446, RPS8P10, SF3B5, TMEM14C, XTBD1P3, DIXDC1, RP11-252I14.2, RP11-702L6.1, HELQ, APEX2, RPP21, RP11-382N13.4, PIGUP1, GRPEL2P2, RP11-555K2.2, BABAM2, FLYWCH2, STX8, MT1DP, MED13P1, BMP2KL, RPS6P25, SCAMP3, CALHM1,
TMEM120A, EOLA1, ATP6V1F, NAA20, FAM50B, HMGN2P39, PPIAP29, HMBS, OR2T3, ZNF335, RPL21P136, IQCK, ADAM20, OR7E24, SIVA1, CAMKMT, RP5-1132H15.3, AC093850.1, TEN1, AC010240.3, RP11-401L13.4, CHEK2, TMEM52B, GAPDHP38, DHPS,
CTA-246H3.11, FOLR1, XXBAC-B476C20.10, COX7A2P2, PCGF1, HSPD1P14, DEPDC4, RANGRF, LINC01556, RP11-69H7.4, TRIM5, UBL7, VDAC1P1, TMEM230, CTA-351J1.1, C16orf86, TRIAP1, KLRF1, WDR83OS, DAD1, SERF1B, TMX2-CTNND1, CHMP6, ZNF410, SP140L,
RP11-510M2.7, CDK2AP2, LSM7, R3HCC1, PAIP1P1, DPM2, MRPS16P1, LYRM4, LAMTOR1, USE1, RPL37AP1, RP1-203P18.1, RP1-258N20.3, SEC61B, HSPA8P7, CTBP2P5, CTB-52I2.3, NPM1P42, LRRC25, RPL5P4, AKIRIN1P1, CHURC1-FNTB, AC007064.22, SEPHS1P1, SMIM1,
BORCS8-MEF2B, CYCSP32, RP4-718P11.1, ZNF34, TRIM6, CTD-2090I13.3, RP11-15B24.3, NOL12, MRPS24, TMEM208, RPSAP57, LAMTOR5, EEF1A1P33, SLC50A1, RPL12P6, BTBD10P1, RPL7AP6, MFAP2, MRPL17, TRAPPC2L, POLR2CP1, RP11-439A17.5, RP11-1396O13.1, OR7E154P, RP11-638I2.10,
OR7E35P, SH3BGRL3, EIF4EBP3, DAQB-143M3.10, OR7E38P, PRDX2P2, TMEM256, RP11-810O3.2, ZMAT5, RP11-268I9.4, RP11-457D20.2, TMEM219, GET3, C1GALT1P1, GLTPP1, FAM216A, DYNLRB1, SLC25A1P5, ZNRD2, AC092569.2, RPL9P28, SDHAF4, NDUFA6, ELOCP29, LAP3P1,
RPL7AP58, NDUFB8, ZDHHC12, ACTR5, HDDC3, TMEM256P1, HIGD2A, RPL5P3, RABEPK, NXT1, SDSL, RPL23AP74, MEA1, CREB3L4, SDAD1P2, CIAO2B, RP11-689J19.1, ELMOD3, XTBD1, MRPL38, BOLA3, RP11-555K12.2, EIF2B2, PRRT1, PPIAP21,
SCDP1, AP000936.5, NDUFA13, RPSAP5, SLC35F6, RAB41, CTD-2192J16.15, UQCR11, FUOM, SNX2, FXYD5, ACTL11P, COX8A, LYPLA2P1, RNASEK, TRAPPC1, RMND1, TMEM256-PLSCR3, ATP6V1G3, CTTN, BANF1, GYPB, UXT, MIEN1, RFTN1P1,
BEX3, CTD-3131K8.1, AC006026.9, PMS2P4, NAIF1, MKS1, SNU13, EIF4A2P1, MRPL36, MSTO1, CISD3, RP11-57G10.1, GAPDHP71, RPS7P5, STYXL1, ARL3, VAMP1, UFC1, ACTMAP, GNG5, RPL7P19, DEMA1, NDUFB10, EIF3FP3, POLR2L

Transcription factor: ETV2 (ETS variant transcription factor 2)
